# Slc5a8

Organism: Mus musculus
Source: miEAA, miRTarBase mature

microRNAs (13):
- mmu-miR-297b-5p
- mmu-miR-466e-5p
- mmu-miR-466p-5p
- mmu-miR-297a-5p
- mmu-miR-511-3p
- mmu-miR-466a-5p
- mmu-miR-466k
- mmu-miR-466d-5p
- mmu-miR-1198-5p
- mmu-miR-297c-5p
- mmu-miR-466l-5p
- mmu-miR-466i-5p
- mmu-miR-1187
